Gene list: adaptive immune response based on somatic recombination of immune receptors built from immunoglobulin superfamily domains
Species: Homo sapiens
Database: Harmonizome dataset GO Biological Process Annotations
Description: An immune response based on directed amplification of specific receptors for antigen produced through a somatic diversification process that includes somatic recombination of germline gene segments encoding immunoglobulin superfamily domains, and allowing for enhanced responses upon subsequent exposures to the same antigen (immunological memory). Recombined receptors for antigen encoded by immunoglobulin superfamily domains include T cell receptors and immunoglobulins (antibodies). An example of this is the adaptive immune response found in Mus musculus. (Gene Ontology, GO_0002460)
Link: http://amigo.geneontology.org/amigo/term/GO:0002460
Set type: biological process
Association: gene-biological process associations from curated gene annotations
Measurement: association by literature curation

Genes (52):
- ADAM17 (ADAM metallopeptidase domain 17)
- BCL10 (BCL10 immune signaling adaptor)
- BCL3 (BCL3 transcription coactivator)
- BCL6 (BCL6 transcription repressor)
- BTN3A2 (butyrophilin subfamily 3 member A2)
- BTN3A3 (butyrophilin subfamily 3 member A3)
- CADM1 (cell adhesion molecule 1)
- CD27 (CD27 molecule)
- CD46 (CD46 molecule)
- CD55 (CD55 molecule (Cromer blood group))
- CD74 (CD74 molecule)
- CD8A (CD8 subunit alpha)
- CRTAM (cytotoxic and regulatory T cell molecule)
- CTSC (cathepsin C)
- CTSH (cathepsin H)
- CXCL13 (C-X-C motif chemokine ligand 13)
- DLG1 (discs large MAGUK scaffold protein 1)
- EBI3 (Epstein-Barr virus induced 3)
- EMP2 (epithelial membrane protein 2)
- EXO1 (exonuclease 1)
- FAS (Fas cell surface death receptor)
- FCER1G (Fc epsilon receptor Ig)
- FOXP3 (forkhead box P3)
- GATA3 (GATA binding protein 3)
- GNL1 (G protein nucleolar 1)
- HLA-DQB1 (major histocompatibility complex, class II, DQ beta 1)
- HSPD1 (heat shock protein family D (Hsp60) member 1)
- IL12B (interleukin 12B)
- IL18 (interleukin 18)
- IL18BP (interleukin 18 binding protein)
- IL4 (interleukin 4)
- IRF7 (interferon regulatory factor 7)
- JAG1 (jagged canonical Notch ligand 1)
- KLHL6 (kelch like family member 6)
- LYST (lysosomal trafficking regulator)
- MEF2C (myocyte enhancer factor 2C)
- MICA (MHC class I polypeptide-related sequence A)
- MICB (MHC class I polypeptide-related sequence B)
- MSH2 (mutS homolog 2)
- MYO1G (myosin IG)
- NFKB2 (nuclear factor kappa B subunit 2)
- PRKCD (protein kinase C delta)
- RAET1E (retinoic acid early transcript 1E)
- SLA2 (Src like adaptor 2)
- SLC11A1 (solute carrier family 11 member 1)
- TGFB1 (transforming growth factor beta 1)
- TLR4 (toll like receptor 4)
- TLR6 (toll like receptor 6)
- TLR8 (toll like receptor 8)
- TRAF6 (TNF receptor associated factor 6)
- UNC13D (unc-13 homolog D)
- ZP3 (zona pellucida glycoprotein 3)
